Organism: Mus musculus
Source: miEAA, miRWalk GO mature

microRNAs (28):
mmu-miR-7b-5p mmu-miR-758-3p mmu-miR-17-5p mmu-miR-125b-5p mmu-miR-181a-5p mmu-miR-223-3p mmu-miR-19b-3p mmu-miR-205-5p mmu-miR-133a-3p mmu-miR-24-3p mmu-miR-340-5p mmu-miR-122-5p mmu-miR-425-5p mmu-let-7b-5p mmu-miR-190a-5p mmu-miR-1a-3p mmu-mir-29a mmu-miR-297a-5p mmu-miR-362-5p mmu-miR-15a-5p mmu-miR-324-3p mmu-miR-124-3p mmu-miR-145a-5p mmu-miR-149-5p mmu-miR-541-5p
mmu-miR-30e-5p mmu-miR-301b-3p mmu-miR-9-5p

microRNA set: GO0005158 insulin receptor binding
